Gene set: PMC8901773-41598 2022 7986 MOESM3 ESM.xls-LPS Vs CTR-Gene Symbol ENSEMBL ID IRF6
Species: Homo sapiens
Database: Enrichr library Rummagene transcription factors
Study: PMC8901773
Set type: gene sets mined from supplementary tables of open-access papers
Resource: https://rummagene.com/

Genes (130):
- MX2 (MX dynamin like GTPase 2)
- CPNE4 (copine 4)
- TMEM254 (transmembrane protein 254)
- ART3 (ADP-ribosyltransferase 3 (inactive))
- ADGRG3 (adhesion G protein-coupled receptor G3)
- FABP5 (fatty acid binding protein 5)
- XDH (xanthine dehydrogenase)
- VWF (von Willebrand factor)
- ADAMTS3 (ADAM metallopeptidase with thrombospondin type 1 motif 3)
- GBP1 (guanylate binding protein 1)
- RAPGEF5 (Rap guanine nucleotide exchange factor 5)
- RAP1GAP (RAP1 GTPase activating protein)
- HSD3B7 (hydroxy-delta-5-steroid dehydrogenase, 3 beta- and steroid delta-isomerase 7)
- CSF3R (colony stimulating factor 3 receptor)
- SH2D7 (SH2 domain containing 7)
- ADORA2A (adenosine A2a receptor)
- EXTL2 (exostosin like glycosyltransferase 2)
- PLA2G2D (phospholipase A2 group IID)
- ADAMTSL2 (ADAMTS like 2)
- PIGR (polymeric immunoglobulin receptor)
- APOA1 (apolipoprotein A1)
- NEURL3 (neuralized E3 ubiquitin protein ligase 3)
- SOX18 (SRY-box transcription factor 18)
- CDHR4 (cadherin related family member 4)
- PENK (proenkephalin)
- SNCAIP (synuclein alpha interacting protein)
- ZCWPW1 (zinc finger CW-type and PWWP domain containing 1)
- CXCL11 (C-X-C motif chemokine ligand 11)
- IFIT2 (interferon induced protein with tetratricopeptide repeats 2)
- ICAM1 (intercellular adhesion molecule 1)
- SELL (selectin L)
- IRF7 (interferon regulatory factor 7)
- ELAPOR1 (endosome-lysosome associated apoptosis and autophagy regulator 1)
- NOTCH4 (notch receptor 4)
- TREM2 (triggering receptor expressed on myeloid cells 2)
- IL34 (interleukin 34)
- BNIP5 (BCL2 interacting protein 5)
- PSMB8 (proteasome 20S subunit beta 8)
- PTGES (prostaglandin E synthase)
- CCR7 (C-C motif chemokine receptor 7)
- APOD (apolipoprotein D)
- UBD (ubiquitin like modifier D)
- CCL5 (C-C motif chemokine ligand 5)
- RSAD2 (radical S-adenosyl methionine domain containing 2)
- DERL3 (derlin 3)
- FMO2 (flavin containing dimethylaniline monoxygenase 2)
- GPIHBP1 (glycosylphosphatidylinositol anchored high density lipoprotein binding protein 1)
- C2 (complement C2)
- LIMCH1 (LIM and calponin homology domains 1)
- KCNMA1 (potassium calcium-activated channel subfamily M alpha 1)
- WARS1 (tryptophanyl-tRNA synthetase 1)
- CTRL (chymotrypsin like)
- OASL (2'-5'-oligoadenylate synthetase like)
- COL22A1 (collagen type XXII alpha 1 chain)
- PSMB9 (proteasome 20S subunit beta 9)
- CXCL10 (C-X-C motif chemokine ligand 10)
- PREX2 (phosphatidylinositol-3,4,5-trisphosphate dependent Rac exchange factor 2)
- PDGFRL (platelet derived growth factor receptor like)
- MX1 (MX dynamin like GTPase 1)
- IL21R (interleukin 21 receptor)
- TTK (TTK protein kinase)
- SLC16A14 (solute carrier family 16 member 14)
- AOAH (acyloxyacyl hydrolase)
- ACE2 (angiotensin converting enzyme 2)
- CCN6 (cellular communication network factor 6)
- CCL22 (C-C motif chemokine ligand 22)
- IDO1 (indoleamine 2,3-dioxygenase 1)
- UPB1 (beta-ureidopropionase 1)
- CASP1 (caspase 1)
- RXFP1 (relaxin family peptide receptor 1)
- GBP3 (guanylate binding protein 3)
- DHX58 (DExH-box helicase 58)
- LGALS3BP (galectin 3 binding protein)
- C3 (complement C3)
- TNN (tenascin N)
- HOXD8 (homeobox D8)
- TAP1 (transporter 1, ATP binding cassette subfamily B member)
- KIF11 (kinesin family member 11)
- ATXN2L (ataxin 2 like)
- SPOCK2 (SPARC (osteonectin), cwcv and kazal like domains proteoglycan 2)
- GPR34 (G protein-coupled receptor 34)
- HS3ST1 (heparan sulfate-glucosamine 3-sulfotransferase 1)
- PLXDC2 (plexin domain containing 2)
- UBE2L6 (ubiquitin conjugating enzyme E2 L6)
- ACOD1 (aconitate decarboxylase 1)
- CCL19 (C-C motif chemokine ligand 19)
- CNP (2',3'-cyclic nucleotide 3' phosphodiesterase)
- DUSP2 (dual specificity phosphatase 2)
- GPR82 (G protein-coupled receptor 82)
- DOC2B (double C2 domain beta)
- IDO2 (indoleamine 2,3-dioxygenase 2)
- BATF2 (basic leucine zipper ATF-like transcription factor 2)
- BATF3 (basic leucine zipper ATF-like transcription factor 3)
- B2M (beta-2-microglobulin)
- CREB3L3 (cAMP responsive element binding protein 3 like 3)
- SEMA3G (semaphorin 3G)
- FAP (fibroblast activation protein alpha)
- ISG20 (interferon stimulated exonuclease gene 20)
- APLN (apelin)
- SERPING1 (serpin family G member 1)
- CXCL12 (C-X-C motif chemokine ligand 12)
- RASGRF2 (Ras protein specific guanine nucleotide releasing factor 2)
- PDK3 (pyruvate dehydrogenase kinase 3)
- KCNJ2 (potassium inwardly rectifying channel subfamily J member 2)
- MKRN3 (makorin ring finger protein 3)
- PPP1R16B (protein phosphatase 1 regulatory subunit 16B)
- PAWR (pro-apoptotic WT1 regulator)
- P2RX1 (purinergic receptor P2X 1)
- ISG15 (ISG15 ubiquitin like modifier)
- TMOD3 (tropomodulin 3)
- VEGFD (vascular endothelial growth factor D)
- FABP5P3 (fatty acid binding protein 5 pseudogene 3)
- SOD2 (superoxide dismutase 2)
- SCIN (scinderin)
- DIO2 (iodothyronine deiodinase 2)
- ANLN (anillin, actin binding protein)
- RHCG (Rh family C glycoprotein)
- GBP2 (guanylate binding protein 2)
- CIP2A (cellular inhibitor of PP2A)
- DDX60 (DExD/H-box helicase 60)
- TMEM132E (transmembrane protein 132E)
- SFRP2 (secreted frizzled related protein 2)
- ADAM19 (ADAM metallopeptidase domain 19)
- IGSF10 (immunoglobulin superfamily member 10)
- CXCL9 (C-X-C motif chemokine ligand 9)
- MSR1 (macrophage scavenger receptor 1)
- THEM6 (thioesterase superfamily member 6)
- PDE2A (phosphodiesterase 2A)
- PRRT4 (proline rich transmembrane protein 4)
- RHBG (Rh family B glycoprotein)
